Organism: Homo sapiens
Source: Enrichr library HuBMAP ASCTplusB augmented 2022
Set type: marker genes of a cell type
Resource: https://hubmapconsortium.github.io/ccf-asct-reporter/

Genes (103):
- ACY3 (aminoacylase 3)
- ADGRF3 (adhesion G protein-coupled receptor F3)
- AFAP1L2 (actin filament associated protein 1 like 2)
- ANTXRLP1 (ANTXR like pseudogene 1)
- ARPP21 (cAMP regulated phosphoprotein 21)
- ATP13A4 (ATPase 13A4)
- ATP1A3 (ATPase Na+/K+ transporting subunit alpha 3)
- BCL6 (BCL6 transcription repressor)
- BLNK (B cell linker)
- BTBD6 (BTB domain containing 6)
- CAPN14 (calpain 14)
- CAPN5 (calpain 5)
- CAPSL (calcyphosine like)
- CASK (calcium/calmodulin dependent serine protein kinase)
- CD19 (CD19 molecule)
- CD3E (CD3 epsilon subunit of T-cell receptor complex)
- CD79A (CD79a molecule)
- CD79B (CD79b molecule)
- CD96 (CD96 molecule)
- CDK5R1 (cyclin dependent kinase 5 regulatory subunit 1)
- CEACAM21 (CEA cell adhesion molecule 21)
- CMTM2 (CKLF like MARVEL transmembrane domain containing 2)
- CTD-2207O23.3
- DNAJB2 (DnaJ heat shock protein family (Hsp40) member B2)
- DNTT (DNA nucleotidylexotransferase)
- DOCK9 (dedicator of cytokinesis 9)
- DTX1 (deltex E3 ubiquitin ligase 1)
- EBF1 (EBF transcription factor 1)
- FCMR (Fc mu receptor)
- FXYD2 (FXYD domain containing ion transport regulator 2)
- GALNT14 (polypeptide N-acetylgalactosaminyltransferase 14)
- GCSAM (germinal center associated signaling and motility)
- GPA33 (glycoprotein A33)
- GRAP (GRB2 related adaptor protein)
- GRAPL (GRB2 related adaptor protein like)
- GRID2IP (Grid2 interacting protein)
- GRK5 (G protein-coupled receptor kinase 5)
- HASPIN (histone H3 associated protein kinase)
- HMHB1 (histocompatibility minor HB-1)
- HSF5 (heat shock transcription factor 5)
- IGF2R (insulin like growth factor 2 receptor)
- IGHV1-24 (immunoglobulin heavy variable 1-24)
- IGHV1-3 (immunoglobulin heavy variable 1-3)
- IGHV1-58 (immunoglobulin heavy variable 1-58)
- IGHV1OR15-1 (immunoglobulin heavy variable 1/OR15-1 (non-functional))
- IGHV4-34 (immunoglobulin heavy variable 4-34)
- IGHV4-59 (immunoglobulin heavy variable 4-59)
- IGHV5-78 (immunoglobulin heavy variable 5-78 (pseudogene))
- IGHV7-81 (immunoglobulin heavy variable 7-81 (non-functional))
- IGLL1 (immunoglobulin lambda like polypeptide 1)
- IKZF2 (IKAROS family zinc finger 2)
- IL7R (interleukin 7 receptor)
- INCENP (inner centromere protein)
- IRF8 (interferon regulatory factor 8)
- KCNK17 (potassium two pore domain channel subfamily K member 17)
- KCTD12 (potassium channel tetramerization domain containing 12)
- KLF5 (KLF transcription factor 5)
- LCK (LCK proto-oncogene, Src family tyrosine kinase)
- LCN10 (lipocalin 10)
- LCN6 (lipocalin 6)
- LDC1P (leucine decarboxylase 1, pseudogene)
- LEF1 (lymphoid enhancer binding factor 1)
- LIG4 (DNA ligase 4)
- LMTK2 (lemur tail kinase 2)
- LRFN2 (leucine rich repeat and fibronectin type III domain containing 2)
- LRIG1 (leucine rich repeats and immunoglobulin like domains 1)
- LSM14B (LSM family member 14B)
- LTB (lymphotoxin beta)
- MME (membrane metalloendopeptidase)
- MZB1 (marginal zone B and B1 cell specific protein)
- NPM1P25 (nucleophosmin 1 pseudogene 25)
- NPY (neuropeptide Y)
- OPALIN (oligodendrocytic myelin paranodal and inner loop protein)
- PDE9A (phosphodiesterase 9A)
- PITPNM2 (phosphatidylinositol transfer protein membrane associated 2)
- PLCG1 (phospholipase C gamma 1)
- PLCH1 (phospholipase C eta 1)
- RAG1 (recombination activating 1)
- RAG2 (recombination activating 2)
- RETREG1 (reticulophagy regulator 1)
- RIMS3 (regulating synaptic membrane exocytosis 3)
- RP11-294C11.4
- RP11-294C11.5
- SCN8A (sodium voltage-gated channel alpha subunit 8)
- SDK2 (sidekick cell adhesion molecule 2)
- SEMA6C (semaphorin 6C)
- SH2D4B (SH2 domain containing 4B)
- SLC23A1 (solute carrier family 23 member 1)
- SLC7A3 (solute carrier family 7 member 3)
- SLC8A1 (solute carrier family 8 member A1)
- STOX1 (storkhead box 1)
- TERT (telomerase reverse transcriptase)
- TICRR (TOPBP1 interacting checkpoint and replication regulator)
- TRDC (T cell receptor delta constant)
- TSPAN7 (tetraspanin 7)
- TTC24 (tetratricopeptide repeat domain 24)
- UGT3A2 (UDP glycosyltransferase family 3 member A2)
- UMODL1 (uromodulin like 1)
- VPREB1 (V-set pre-B cell surrogate light chain 1)
- VPREB3 (V-set pre-B cell surrogate light chain 3)
- XPNPEP2 (X-prolyl aminopeptidase 2)
- ZAP70 (zeta chain of T cell receptor associated protein kinase 70)
- ZHX2 (zinc fingers and homeoboxes 2)

Gene list: pro-B cell - Bone Marrow
